Transcription factor: ZNF112 (zinc finger protein 112)
Species: Homo sapiens
Database: ChEA3 tissue library, lung
Content: genes co-expressed with the factor in samples of this tissue

Co-expressed genes (300):
TRIM37 ZNF300 LARS2 SMARCAD1 EXOC6B MAP4K3 NUP155 NUP205 SRSF1 MELK LRP6 PDCD11 KIAA0753 PRKDC SEMA3C POLR2B LRPPRC WDR35 RAD54B MSH6 MSH2 UBE3C ASPM PMS2 WRN
DDX31 DHX57 RAD51AP1 XRCC5 SMG5 POLR1A WDHD1 CSTF3 ALS2 ERCC6L HLTF CDCA2 ZFR IQGAP3 BUB1 ANAPC1 UTP20 NCAPG2 ZNF229 HEATR1 TASOR2 RP11-22B23.1 RTTN POLQ ANLN
RAD18 SOCS4 HJURP NOL11 MCM10 GFM2 RPS6KC1 FXR1 FAF2 ADGRG6 CENPO TEX10 DYNC1I2 MYBBP1A KNTC1 GTF3C3 RFC5 TAF2 NUP133 IGF2BP3 CIP2A DHX37 ZKSCAN2 MYO19 PUS7
ZNF280C PSMD1 ZNF740 INVS KIF15 DIAPH3 KIFC1 DCUN1D4 RP11-210N13.1 MAPKAP1 SRBD1 CLTC GCFC2 FAT1 CDK8 TTC27 KNL1 POLA1 DNAJC11 NMT1 VCP SHC1 TICRR NEMP1 TTI1
H2BC13 RACGAP1 RBM19 ATR LARP4 XPO1 MICU3 LRRC40 SLC4A7 U2SURP DLGAP5 TPX2 GEMIN5 COPG2 CAD HAPLN2 TP53BP1 EXO1 IARS1 ELAC2 AC011290.5 WDR70 FAN1 OTUD6B PREPL
CKAP5 TRPC1 SPDL1 POLR1B SUPT16H NOL10 NUP43 DEPDC1 GFM1 RALGAPB RPL6 UHRF1 THUMPD2 CTPS1 PLEKHG4 MFAP3 CEP295 PALS1 DHX15 RAD54L ACAD9 CALR3 PPP6R3 WDR3 DTL
HELLS RIF1 DVL2 PTCD3 UTP14A SART3 AFG3L2 ADGRA3 ZNF594 TTK MKLN1 PRPF40A PSRC1 H2BC18 MTREX INCENP SLC45A1 MRPS30 SLC25A13 THADA RBM39 CBX1 CT62 MTNAP1 HROB
NCAPD2 FANCB INTS2 NUFIP2 WDR36 SMAD5 RBM15 H3C8 EPRS1 CDCA3 DEPDC1B TMPO SUZ12 DPY19L4 VAX2 NONO PHF23 DIP2B CHCHD3 SLC39A9 CCT3 DDX11 MTFR1 HNRNPC HSP90B1
SACK1D ORC1 FOXL2 SPIN3 FANCG PTPN11 BUB1B BRME1 RNGTT TRAIP MED1 TEAD1 GPHN DDX46 RTEL1 TCERG1 NCAPD3 RCC1 LDHB SPAG5 UBE2T HNRNPU PPAT NCBP1 ZNF214
KCNK15 NPM1 ATAD2 SUV39H2 KPNA2 CEP55 GMPS PAICS GART AURKB MRPS27 CCT2 PLK4 TRUB1 CDC45 FBXW8 RPTOR EXOC4 RPRD1A TRPC4AP BRIP1 GTF3C1 SF3B3 NUF2 L3HYPDH
NUDT13 SPTAN1 SLC16A1 RPE NBPF1 CTB-60B18.22 CNOT1 DROSHA H2AC11 TOP2A KHDC4 CLPB PPAN CCNA2 IFT80 NCAPG NUSAP1 HEATR6 RFC3 GPSM2 LNP1 ZNF510 SACS E2F7 UBR4
CHD8 RTKN NUP88 RRM2 WDR4 PKN2 AC005307.3 KIRREL1 TNPO1 ZNF221 DNA2 CENPE KIF2C CDC6 BLTP2 LIN9 UFSP1 FBF1 XPOT SHPK CCDC71 GEN1 DDX20 ISL2 OR8B9P
